ruffle membrane (GO:0032587)
Rattus norvegicus, miEAA, GO Annotations indirect mature

microRNAs (10):
rno-miR-1-3p, rno-miR-124-3p, rno-miR-133a-5p, rno-miR-141-3p, rno-miR-21-5p, rno-miR-26a-5p, rno-miR-293-5p, rno-miR-29b-3p, rno-miR-29c-3p, rno-miR-338-3p
